# abnormal cerebellar glomerulus morphology

Organism: Mus musculus
Source: Mouse Genome Informatics, Mammalian Phenotype annotations of single-gene genotypes

any structural anomaly of an intertwined cluster of nerve fibers surrounded by glia where mossy fibers from the pontine nuclei in the white matter synapse with granule cell axons, Golgi cell axons and unipolar brush interneuron axons

Genes whose perturbation gives this phenotype (1):
- Kndc1 (kinase non-catalytic C-lobe domain (KIND) containing 1): Kndc1<tm1Mnkm>/Kndc1<tm1Mnkm> PMID:28264072

Identifier: MP:0004099
Synonyms: abnormal cerebellar glomeruli
Parent terms: is a abnormal cerebellar granule layer morphology
